GO term: postsynaptic neurotransmitter receptor activity
Species: Homo sapiens
Database: Gene Ontology annotations
Description: Neurotransmitter receptor activity occurring in the postsynaptic membrane during synaptic transmission.
Identifier: GO:0098960
Synonyms: neurotransmitter receptor activity involved in chemical synaptic transmission
Parent terms: is a neurotransmitter receptor activity
Child terms with annotated genes: dopamine neurotransmitter receptor activity (5); acetylcholine receptor activity (19); acetylcholine-gated monoatomic cation-selective channel activity (17)
Aspect: molecular function
Evidence codes: IEA electronic annotation

Genes annotated directly (1):
- CHRNA5 (cholinergic receptor nicotinic alpha 5 subunit): enables, IEA

Further genes annotated to more specific terms (27):
- CHRNB1 (cholinergic receptor nicotinic beta 1 subunit)
- CHRM3 (cholinergic receptor muscarinic 3)
- CHRNA3 (cholinergic receptor nicotinic alpha 3 subunit)
- DRD2 (dopamine receptor D2)
- CHRNA7 (cholinergic receptor nicotinic alpha 7 subunit)
- CHRND (cholinergic receptor nicotinic delta subunit)
- CHRNA2 (cholinergic receptor nicotinic alpha 2 subunit)
- DRD3 (dopamine receptor D3)
- CHRNB2 (cholinergic receptor nicotinic beta 2 subunit)
- CHRNB4 (cholinergic receptor nicotinic beta 4 subunit)
- DRD1 (dopamine receptor D1)
- ANXA9 (annexin A9)
- CHRM2 (cholinergic receptor muscarinic 2)
- CHRNB3 (cholinergic receptor nicotinic beta 3 subunit)
- CHRNA10 (cholinergic receptor nicotinic alpha 10 subunit)
- DRD5 (dopamine receptor D5)
- CHRM5 (cholinergic receptor muscarinic 5)
- CHRNA4 (cholinergic receptor nicotinic alpha 4 subunit)
- CHRNA6 (cholinergic receptor nicotinic alpha 6 subunit)
- CHRNE (cholinergic receptor nicotinic epsilon subunit)
- CHRM4 (cholinergic receptor muscarinic 4)
- CHRFAM7A (CHRNA7 (exons 5-10) and FAM7A (exons A-E) fusion)
- CHRM1 (cholinergic receptor muscarinic 1)
- DRD4 (dopamine receptor D4)
- CHRNG (cholinergic receptor nicotinic gamma subunit)
- CHRNA9 (cholinergic receptor nicotinic alpha 9 subunit)
- CHRNA1 (cholinergic receptor nicotinic alpha 1 subunit)
